Gene set: 8A-WAvsWW upChart-3
Species: Homo sapiens
Database: Enrichr library Enrichr Users Contributed Lists 2020
Set type: gene lists contributed by users
Resource: https://maayanlab.cloud/Enrichr

Genes (335):
ABCA5, ABCD4, ABO, ACOX1, ACTL7B, ADH7, AGA, AGPAT5, AIRN, AKT3, AMIGO3, ANAPC4, ANG, ANKRD54, ANP32A, ANP32CP, ANXA5, APP, APPBP2, AREL1, ARFIP2, ARHGAP40, ARHGAP45, ARL4D, ASCC2,
ASF1A, ASH1L, ATG7, AZIN1, B3GLCT, B9D1, BATF2, BBC3, BCL2L2, BCL6, BCL6B, BHLHE40, BMP8A, BMP8B, BPIFB2, C2CD4A, CASP7, CAT, CCNE2, CCNK, CD34, CDH20, CEBPB, CEP85L, CFAP161,
CFB, CFDP1, CFL1, CHD9, CHRNA4, CLIP3, CNOT4, COQ10B, COX14, CREB3L2, CSTF3, CTNNA1, CUX1, DAGLB, DALIR, DCLK1, DCTN3, DCUN1D1, DDX1, DENND5B, DEPP1, DHPS, DHX29, DIO2, DLC1,
DLX4, DMTF1, DNAJC15, DNMT3L, DNPH1, DOC2A, DUSP14, EFHC1, ELOVL3, ELOVL5, EOGT, ESYT2, FAAP20, FAM131A, FAM131C, FANCG, FBXL17, FGFR2, FNDC8, FOS, FOXE1, FPGS, GABRG1, GALE, GALNT1,
GDF15, GFAP, GFOD2, GLIPR1, GLIS3, GLMN, GNAT3, GNAZ, GNMT, GNPAT, GOLGA1, GORASP2, GPR139, GTF2A2, GTPBP2, HCFC2, HDGF, HEMGN, HHAT, HIF3A, HIP1, HMBS, HMCES, HOXB1, HPGDS,
HRH3, HYPK, IFT80, IGFBPL1, IL13, IMPDH2, IMPG1, INPP1, INTS6L, INVS, IP6K2, IRF7, IRS2, JAM2, KAT8, KCTD7, KRT17, LAIR1, LAIR2, LAMTOR4, LAPTM4B, LAT, LATS1, LCE1B, LCE1C,
LCE1E, LELP1, LGALS1, LIMS2, LIPA, LLGL1, LONRF2, LPCAT4, LRRC57, LSM14A, LYPD8, LYPLA1, MAP2K1, MAP3K5, MAP3K7, MAP4K1, MAP7D3, MARCO, MARK4, MAX, MCOLN1, MED1, MED21, MED6, MFAP3L,
MIR1291, MLX, MPHOSPH6, MRO, MRPL49, MTHFD2L, MYL12A, MYL12B, MYO9B, NAA60, NACA, NAGLU, NCF4, NDUFC2, NDUFC2-KCTD14, NEK3, NFU1, NHLH1, NMU, NODAL, NOL9, NOTO, NR4A1, NR4A2, NR5A1,
OLA1, OPRD1, ORC4, PADI3, PARP8, PCDHGA1, PCF11, PCYOX1L, PDC, PDE12, PDK4, PER1, PFKP, PHF21A, PHYKPL, PI16, PIANP, PICALM, PKD2L2, PLCE1, PLEKHA3, PLEKHG1, PMP22, POLR2E, PPA2,
PPP1R9A, PPP2CB, PPP2R5C, PPP6R2, PRDM12, PRDM8, PRG2, PROM1, PRR14L, PSMD10, PSMD4, PSORS1C2, PTGS1, R3HDM1, RAB20, RANBP2, RBM4, RBP4, REPS1, RGS6, RIN2, RNF6, ROPN1L, RP2, RPL32,
RPL36A, RPL38, RPS12, SAG, SAT1, SC5D, SELENOM, SEMA4G, SEMA6D, SERPINE1, SETDB1, SFXN1, SGCB, SHISA4, SHISA5, SHLD1, SIK1, SLC25A33, SLC25A48, SLC29A1, SLC35A4, SLC35G2, SLC44A2, SLC4A11, SMAP2,
SMC6, SMCO1, SMCP, SNX7, SOHLH1, SOX7, SRGAP2, SRRD, SSBP2, SSBP3, SSR3, STK40, STON2, STRADA, STRAP, SYAP1, TACO1, TAF15, TBCE, TCF15, TDRD7, TEX9, TGM5, THOC6, THRAP3,
THY1, TMEM125, TMEM158, TMEM176B, TMEM179B, TMEM214, TMEM221, TMEM258, TMEM41A, TMEM86B, TOP2B, TROAP, TRPM3, TSC22D3, TST, TTLL5, TWIST1, UBAP2, UBE2Q1, UCK2, UNC119, UQCRC2, USP16, VEGFD, VIM,
VSTM2B, WDFY2, WDR33, WFS1, WNT11, ZC2HC1A, ZFR, ZFYVE16, ZMYM4, ZSWIM6
